microtubule end
Xenopus tropicalis, Gene Ontology annotations

Any end of a microtubule. Microtubule ends differ in that the so-called microtubule plus-end is the one that preferentially grows by polymerization, with respect to the minus-end.

Identifier: GO:1990752
Parent terms: is a cellular anatomical structure; part of microtubule
Child terms with annotated genes: microtubule plus-end (16); microtubule minus-end (4)
Aspect: cellular component
Evidence codes: IBA biological aspect of ancestor

Genes annotated directly (1):
- nav3 (neuron navigator 3): colocalizes with, IBA

Further genes annotated to more specific terms (20):
clip2, camsap3, camsap2, mapre2, knstrn, cdk5rap2, mapre3, tbcb, gas2l2, slain2, abraxas2, ckap5, camsap1, nckap5l, gas2l1, clip4, clip3, slain1, clip1, mapre1
